Organism: Homo sapiens
Source: miEAA, miRWalk GO mature

microRNAs (11):
- hsa-miR-324-3p
- hsa-miR-125a-5p
- hsa-miR-92a-3p
- hsa-let-7b-5p
- hsa-miR-455-5p
- hsa-miR-335-5p
- hsa-miR-193b-3p
- hsa-miR-24-3p
- hsa-miR-339-5p
- hsa-miR-222-3p
- hsa-miR-26b-5p

microRNA set: GO0009374 biotin binding
